# LEUTX (leucine twenty homeobox)

Organism: Homo sapiens
Source: ChEA3 tissue library, heart
Content: genes co-expressed with the factor in samples of this tissue

Co-expressed genes (300):
AB019438.66, ABC12-47043100G14.2, ABC8-43014700C16.1, ABC9-43961700F1.1, ABHD17AP7, AC004386.3, AC005040.3, AC005042.1, AC005176.3, AC005626.3, AC005794.1, AC006070.12, AC006133.3, AC006335.10, AC006445.1, AC006499.9, AC007064.29, AC007136.1, AC007322.3, AC007322.5, AC007967.2, AC008622.1, AC008641.1, AC008746.10, AC008984.5,
AC008984.6, AC009121.1, AC009237.13, LINC03052, AC009237.6, AC009480.4, AC009491.1, AC009518.3, AC009892.2, AC009969.1, AC010086.5, AC010141.1, AC010141.6, AC010141.8, AC010154.2, AC010518.2, AC010518.3, AC011380.1, AC012363.1, AC015818.6, AC016734.1, AC018902.1, AC019185.3, AC022210.1, AC023274.4,
AC026449.1, AC037482.2, AC055866.1, AC063956.1, AC063956.2, AC069499.1, AC073130.2, AC078974.2, AC079150.2, AC083939.1, AC087651.1, AC090955.5, AC091304.1, AC092580.2, AC092628.3, AC096649.1, AC097463.1, AC097463.2, AC098784.1, AC103563.5, AC104581.1, AC105009.1, AC106883.1, AC107399.1, AC113618.2,
AC114755.2, AC114973.1, AC133104.2, AC134915.1, AC135999.2, AC136352.1, AC136616.3, AC137675.1, AC151960.1, ADAM20P2, ADAM20P3, AE000660.21, AF196972.10, AF213884.1, AGPAT5P1, AL031601.4, AL049872.1, AL135842.1, AL138751.1, AL158839.1, AL162426.1, AL356135.1, AP000350.7, AP000350.8, AP000362.1,
AP000457.2, AP000648.3, AP000705.6, AP000859.4, AP000860.2, AP000949.1, AP001506.1, AP001888.1, AP006288.1, ARAFP2, ARL2BPP10, ATP5F1EP1, AZU1P1, B4GALNT2P1, BECN1P2, BMP6P1, BPY2, BPY2B, BPY2C, BRK1P2, BTBD7P2, BTG4P1, C2orf69P3, C2orf69P4, CCND3P2,
CDY11P, CDY12P, CDY13P, CDY15P, CDY17P, CDY1B, CDY20P, CDY2B, CDY8P, CEND1P1, CFTRP2, CH17-184J24.2, CH17-184J24.3, CH17-184J24.4, CH17-184J24.5, CH17-220P3.1, CH17-220P3.2, CH17-220P3.3, CH17-223I5.10, CH17-223I5.7, CH17-60O17.4, CH17-60O17.6, CH507-42P11.1, CHEK2P3, CHEK2P5,
CIR1P3, CLUHP1, CLUHP11, COL11A2P1, COTL1P2, COX6B1P7, CR759815.1, CR847794.1, CRIP1P1, CRYGGP, CST12P, CT45A8, CT45A9, CT476828.1, CT476828.10, CT476828.11, CT476828.12, CT476828.13, CT476828.14, CT476828.15, CT476828.16, CT476828.17, CT476828.18, CT476828.19, CT476828.2,
CT476828.22, CT476828.23, CT476828.24, CT476828.25, CT476828.3, CT476828.4, CT476828.6, CT476828.7, CT476828.8, CT476828.9, CT47A1, CTB-147N14.7, CTB-23I7.2, CTB-60E11.12, CTB-83J4.3, CTC-258N23.3, CTC-281M20.3, CTC-360J11.6, CTC-360J11.7, CTD-2020P22.1, CTD-2031P19.4, CTD-2054H24.1, CTD-2057J6.1, CTD-2132H18.5, CTD-2194M22.1,
CTD-2230M5.1, CTD-2267G17.2, CTD-2272G21.3, CTD-2345H1.1, CTD-2356P16.6, CTD-2526A2.6, CTD-2526L21.2, CTD-2564P9.3, CTD-2579N5.4, CTD-3051L14.14, CTD-3073N11.7, CTD-3216D2.4, CU104787.1, CXorf51B, CYCSP30, CYP2C59P, CYP4F36P, DEFA10P, DEFA11P, DEFB104A, DEFB104B, DEFB105B, DEFB106A, DEFB106B, DEFB108D,
DEFB110, DEFB113, DEFB114, DEFB116, DEFB117, DEFB121, DEFB127, DEFB128, DNAJC19P2, DNAJC19P3, DNM1P30, DNM1P50, DUX4L1, DUX4L12, DUX4L13, DUX4L2, DUX4L20, DUX4L21, DUX4L22, DUX4L23, DUX4L24, DUX4L29, DUX4L3, DBET, DUX4L4,
DUX4L5, DUX4L6, DUX4L8, ELL2P4, FABP12P1, FABP5P13, FAM166AP10, FAM166AP5, FAM166AP9, FAM197Y1P, FAM90A18, FAM90A19, FAM90A21P, FBP2P1, FGFR1OP2P1, FRG2GP, FRG2IP, FTHL17, FTLP13, FXNP1, GAGE12C, GAGE12D, GEMIN2P1, GNG5P1, GNG5P5,
GPM6BP3, MAS1LP2, GRAMD4P1, GRAMD4P6, GS1-388B5.8, GS1-466O4.3, GS1-466O4.5, GSTA11P, GU182338.2, GU182339.6, GU182343.7, GU182351.11, GU182351.6, GU182352.6, GU182353.5, GU182354.3, GU182354.5, GU182355.5, GU182357.5, GU182358.3, GU182360.3, GXYLT1P1, HAUS8P1, HCG19P, HIGD1AP15
